Organism: Homo sapiens
Source: miEAA, GO Annotations indirect mature

microRNAs (26):
hsa-miR-218-5p, hsa-miR-6131, hsa-miR-124-3p, hsa-miR-583, hsa-miR-877-3p, hsa-miR-16-5p, hsa-miR-6739-5p, hsa-miR-24-3p, hsa-miR-186-5p, hsa-miR-98-5p, hsa-miR-93-5p, hsa-miR-505-5p, hsa-miR-1-3p, hsa-miR-149-5p, hsa-miR-133a-5p, hsa-miR-6733-5p, hsa-miR-615-3p, hsa-miR-760, hsa-miR-138-5p, hsa-miR-19b-3p, hsa-miR-30a-5p, hsa-miR-4539, hsa-miR-26b-5p, hsa-miR-6768-5p, hsa-miR-4681,
hsa-miR-3153

microRNA set: positive regulation of DNA damage checkpoint (GO:2000003)
